Gene list: WP_LEUKOCYTE_INTRINSIC_HIPPO_PATHWAY_FUNCTIONS
Species: Homo sapiens
Database: MSigDB 2026.2.Hs, WikiPathways
Description: Leukocyte intrinsic Hippo pathway functions
Exact source: WP4542

Members (35):
- FOXO6 (forkhead box O6)
- ITGAL (integrin subunit alpha L)
- MAPK14 (mitogen-activated protein kinase 14)
- TEAD2 (TEA domain transcription factor 2)
- TEAD3 (TEA domain transcription factor 3)
- MIR21 (microRNA 21)
- FYB1 (FYN binding protein 1)
- FERMT3 (FERM domain containing kindlin 3)
- MST1 (macrophage stimulating 1)
- CCR7 (C-C motif chemokine receptor 7)
- LATS2 (large tumor suppressor kinase 2)
- PRDM1 (PR/SET domain 1)
- WWTR1 (WW domain containing transcription regulator 1)
- TEAD4 (TEA domain transcription factor 4)
- FOXP3 (forkhead box P3)
- LPL (lipoprotein lipase)
- RAC1 (Rac family small GTPase 1)
- YAP1 (Yes1 associated transcriptional regulator)
- TEAD1 (TEA domain transcription factor 1)
- KNSTRN (kinetochore localized astrin (SPAG5) binding protein)
- RHOA (ras homolog family member A)
- RAB13 (RAB13, member RAS oncogene family)
- CD19 (CD19 molecule)
- SAV1 (salvador family WW domain containing protein 1)
- FOXO4 (forkhead box O4)
- LATS1 (large tumor suppressor kinase 1)
- RAP1A (RAP1A, member of RAS oncogene family)
- STK3 (serine/threonine kinase 3)
- YWHAQ (tyrosine 3-monooxygenase/tryptophan 5-monooxygenase activation protein theta)
- FOXO1 (forkhead box O1)
- FOXO3 (forkhead box O3)
- NDRG1 (N-myc downstream regulated 1)
- MOB1A (MOB kinase activator 1A)
- RASSF5 (Ras association domain family member 5)
- STK38L (serine/threonine kinase 38 like)
